Organism: Mus musculus
Source: TransmiR v3, ChIP-seq

Level 1: binding at a predicted promoter (17):
- mmu-let-7g
- mmu-mir-101c
- mmu-mir-15b
- mmu-mir-16-2
- mmu-mir-1956
- mmu-mir-207
- mmu-mir-301a
- mmu-mir-3068
- mmu-mir-3084-2
- mmu-mir-30c-1
- mmu-mir-30e
- mmu-mir-6236
- mmu-mir-6899
- mmu-mir-6951
- mmu-mir-7079
- mmu-mir-7669
- mmu-mir-7a-1

Level 2: binding at a promoter supported by high-throughput data (11):
- mmu-let-7a-1
- mmu-let-7d
- mmu-let-7f-1
- mmu-let-7i
- mmu-mir-130a
- mmu-mir-186
- mmu-mir-1893
- mmu-mir-1931
- mmu-mir-3061
- mmu-mir-6935
- mmu-mir-8092

Transcription factor: Dnmt3b (DNA methyltransferase 3B)
